Compound: PD224399
Species: Homo sapiens
Database: Probes & Drugs

Targets (6):
- BTK (Bruton tyrosine kinase): covalent
- JAK3 (Janus kinase 3): covalent
- MAP2K4 (mitogen-activated protein kinase kinase 4): covalent
- MAPK1 (mitogen-activated protein kinase 1): covalent
- MELK (maternal embryonic leucine zipper kinase): covalent
- RPS6KA3 (ribosomal protein S6 kinase A3): covalent
